so (sine oculis)
Drosophila melanogaster, GTRD 18.06

Method: at least one ChIP-seq meta-cluster of the factor in the promoter, -1000 to +100 bp from the transcription start site

Bound genes (1869):
CG3847, Klp10A, CG5674, chm, asRNA:CR45305, ppk23, Mtp, His2Av, kek5, CG1910, Rrp4, dop, su(w[a]), Pgant7, tant, CG7182, mmy, Tet, Mmp1, snoRNA:CG43051-a, lncRNA:CR44867, CG42749, l(2)k09913, CG17364, CG1571,
trol, Oatp74D, RpS20, Idh3a, Sap47, spen, Srg3, rush, CG32700, ema, lace, lncRNA:CR45717, Mvk, Cyp4g15, lncRNA:CR45939, Cirl, CG14186, CG10903, al, CG3919, CG5339, Fhos, CG13896, alt, CR33318,
Not11, kibra, CG32982, PGAP2, dan, kcc, CG31626, ArfGAP3, Naa40, MetRS-m, CG44286, crq, cos, RabGGTa, BCAS2, IFT52, fal, Tbc1d22, Cdc14, Pez, Fuca, zormin, CG7044, Mccc1, yrt,
ATPsyngamma, IntS1, CG32066, CG14440, Aptx, Zdhhc8, lncRNA:CR44721, Lztr1, CG33298, lncRNA:CR43651, Pdss2, CG3548, sca, Tl, lncRNA:CR31840, baz, myd, fru, RpS8, e(y)3, CG33080, Xrcc2, Arp3, ATPsynbeta, Tpst,
lncRNA:CR44946, Bem46, CG8089, SrpRalpha, lncRNA:CR45564, spri, pkaap, Dcps, ogre, stv, CG12391, CCHa1-R, Spec2, asRNA:CR45135, CG6294, RpS19a, CG15211, Ptpmeg, plum, Cralbp, PpD3, SCaMC, CG43759, MTF-1, RpL23,
lncRNA:CR44908, Chchd3, HmgZ, RpL34b, SdhC, asRNA:CR45479, Khc-73, CG12848, CG11353, CG6791, CG12107, Inx2, schlank, CG10340, Ogdh, Mob2, CG2059, CG7920, HUWE1, CG9776, asRNA:CR46005, ths, CG31928, subdued, CG13430,
Spt20, Lipt1, Egfr, CG43658, Prosbeta6, zf30C, Trc8, Ndf, CG4338, Xrp1, FBgn0033356, dally, CG6693, CG11060, rut, MED6, CycE, CR45716, lncRNA:CR44392, dpr1, Nf-YA, AMPKalpha, lap, CG4238, mbf1,
LysRS, Lint-1, CG11409, prtp, asRNA:CR43833, CG9008, CG6574, neur, Rrp5, Oseg5, cue, CG14434, CG34347, Chrac-16, mRpL32, Orc3, WRNexo, ACXD, CG8312, dpp, mRpL34, esn, CG3632, CG1440, FBgn0259700,
Ino80, yuri, yellow-c, lncRNA:CR45172, ZAP3, lncRNA:CR44717, glo, CG6073, nrv2, CG14304, Lmpt, sas, Fancm, Sin3A, Rpn1, pon, Snx27, bin3, robo2, Dhdds, nod, Rpt4, gdl-ORF39, CG13917, bowl,
CG12268, lncRNA:CR44103, FBgn0015393, nclb, CG8173, Dsp1, EcR, CG42371, sktl, msn, CG8861, Mhcl, CtsK1, btz, mir-3645, CG14645, CG45085, sv, Pura, eIF3c, Cypl, CG42269, ari-1, AIMP1, Hr39,
mrt, trbd, Myo31DF, grp, nub, daed, Hacd1, cora, Trxr1, pxb, Ca-Ma2d, Pus10, CG42674, Cad96Ca, Kul, CG8036, Incenp, RhoBTB, CG7655, obst-A, bora, CG3823, CG34206, Fer2LCH, Hipk,
CG2909, snoRNA:Or-aca5, CG32369, Vajk1, unc-4, E(spl)mdelta-HLH, angel, ast, Trim9, Tim17b1, aPKC, CrebB, IleRS, CG10600, comm2, CG17734, prod, stan, Kr-h1, Lnk, Sema2a, Rcd-1, mtsh, crol, lbe,
CG42724, RpS4, wech, Rcc1, bel, Ran, CG9304, bou, Prosalpha7, CG1142, CG15160, CG11771, Fkbp59, CG15747, SLIRP1, chas, exu, Teh1, unc-5, asRNA:CR44367, BORCS7, mir-4962, sog, lncRNA:CR44966, Amph,
Toll-7, CycC, Prp3, psq, Coq9, CG1998, CG13560, dar1, Rab40, SMC2, lncRNA:CR44605, Pfrx, br, Pde8, CG8306, Srx, FBgn0082953, Prps, Ttd14, CG5346, CD98hc, Ald1, betaCOP, spas, CG30414,
asRNA:CR45143, Nmda1, Tep2, CG7330, Rac2, CG14641, Pi3K21B, Rpe, Pex10, lin, lncRNA:CR44499, Kpc1, levy, Vps60, CycB3, l(3)L1231, RpL8, RpL24, CG10581, lncRNA:CR44489, Dyb, CG8026, tfc, kraken, tRNA:Ser-TGA-2-1,
FBgn0050497, ttk, Mi-2, Tsp39D, CG10011, Edem1, scrib, Pli, tRNA:Leu-CAA-2-3, fs(1)h, CG10286, pan, PhKgamma, lncRNA:CR44539, flfl, Chd1, Nup54, lncRNA:CR44759, Adk2, CG12056, dy, FBgn0031821, MESR3, brk, lncRNA:CR45169,
mahj, Rox8, Boot, lqf, CG1513, CG11275, kdn, Tfb1, CG14505, f, fray, Rab26, insc, CG14100, CG1532, asRNA:CR43889, NO66, Phm, Galphai, lncRNA:CR34006, lncRNA:CR45916, btsz, CG1360, mars, squ,
snoRNA:U49:66Db, pAbp, nrv1, CG31871, C15, sns, CG11722, mthl10, CG34015, Gga, MFS10, CG8611, CG14478, FBgn0265434, CG8159, Rrp6, Dys, RhoGAP18B, Dis3, CG4004, obst-B, Reps, mtSSB, CoRest, lost,
elB, CycA, Csp, Rgl, Fmr1, snu, kuz, CG42837, asrij, Sc2, lncRNA:CR44933, BCL7-like, CG34315, LanA, CG2889, Csk, mir-4955, CG5611, Magi, Abcd3, snsl, Edc3, CG6333, WASp, anox,
mtd, Pvr, FBgn0053199, eag, CG18661, noc, CG43192, lncRNA:CR45463, CG5390, skd, Ctr9, CG8414, SelR, CG5902, lncRNA:CR44556, ATPsynO, Syx7, CG46310, Sirt2, CheA56a, snRNP-U1-C, Eglp4, CG7582, mtDNA-helicase, Eip63E,
bun, shn, inc, cno, Setd3, exp, Mlc-c, Asx, cv-2, CG17078, stwl, Aps, Graf, Srrm1, RhoGEF2, Mcad, Ctu2, E2f1, asRNA:CR44019, Rbfox1, CG9733, Hacd2, ND-B14.5B, pix, CG32221,
dgt1, ubl, trh, snoRNA:Me28S-G3255a, ERp44, l(1)G0469, CG17574, NTPase, CG5196, lncRNA:CR45637, toc, CG11426, lncRNA:CR43314, CG42516, Arts, PKD, CG32447, CG1572, CG4291, wcy, mRpL4, CLS, CG33672, rtv, drk,
Idi, CG11145, en, Tfb4, r, eya, Trf2, atl, Mip, CG11076, CG3788, CG32772, cic, PH4alphaEFB, CG1544, CG8765, slim, lectin-22C, bark, lncRNA:CR45465, CG42788, CG3337, CtsF, CG34325, RpS10b,
CG3436, CG31279, RpL39, tal-2A, grsm, snoRNA:Psi28S-3342, inaE, dj-1beta, CG13501, ebo, snoRNA:Psi28S-2949, CG10589, Gyf, dlp, Ugt316A1, lncRNA:CR46258, CG17646, Hsp68, lncRNA:CR44714, snoRNA:Me28S-A982a, snoRNA:Me18S-C1096, phyl, CG8132, CG18528, hwt,
RpL26, CG15443, sinu, bs, CG12017, Krn, ed, spg, tal-AA, CG34250, wac, tara, CG7484, CrebA, CG9674, NtR, tinc, CG30377, tal-3A, Rap2l, RpL3, p23, achi, SKIP, Nedd4,
RpL35A, tRNA:Gly-GCC-1-1, CG2993, Megf8, CG34244, tRNA:Trp-CCA-2-5, sprt, unc-119, Pfdn5, Ythdc1, CG32573, Spt, CG6094, lncRNA:CR43431, ValRS, Nasp, lncRNA:CR44084, CHES-1-like, Ets98B, Hecw, shi, lncRNA:CR44945, CG3609, Spc25, Gp150,
reb, CG12991, mrn, CG32264, PolZ2, plx, CG32679, Ten-a, hyd, Chmp1, neo, Lpin, Alp1, Traf4, RpL23A, MED23, CG32263, CG14965, CG13365, Rubicon, Dhc64C, rictor, CG6845, CG15365, ND-13A,
Clc, asRNA:CR44989, CG31516, CG2211, CG18259, CG2003, ATP8B, Fatp3, put, CG7430, Pkn, Piezo, Hers, Tsr1, ND-B18, ReepB, CG6984, CG8243, tRNA:Arg-ACG-1-3, Chsy, Ack-like, Lrch, CG7656, orion, Uba1,
Rala, CG31075, RpL32, CG5886, S, tRNA:Leu-CAA-2-2, RpS26, dpy, Adk3, Non3, CG15529, Syx17, Pdp1, Cul5, lncRNA:CR44784, myo, CG9356, D, CG30122, asRNA:CR45868, dysf, Kdm2, kek1, danr, tRNA:Arg-ACG-1-4,
CG3894, CG6465, Msp300, Dph5, CG15456, RpS6, smo, swm, RpL11, tRNA:Trp-CCA-2-2, Axs, Btk, lncRNA:CR44679, Tsp86D, CG15528, Lim1, ey, Ldsdh1, Aladin, FBgn0264751, asRNA:CR43425, Dek, CG2972, lncRNA:CR44034, Bap60,
Alg1, Snx3, asRNA:CR44375, Dlg5, CG6479, lncRNA:CR46009, FBgn0267727, SC35, CG33792, Prp16, Tollo, sp3, CG34417, asRNA:CR45909, g, CG7878, Pgant9, CG44325, Uck, CG43739, Br140, mio, NKAIN, eg, sd,
TfIIA-L, pum, ALiX, AspRS, CG43867, tko, Sec61alpha, ClpX, flw, CG33107, Ubqn, dco, Reg-5, CG31381, Nrx-IV, NetA, RpL22, Akt, SsRbeta, eIF3l, FBXO11, sick, CG31211, gukh, Pi3K68D,
sgll, Pbp49, trn, abs, Tctp, Su(z)2, noi, Buffy, Ncc69, Ltn1, anchor, drn, Hsc70-3, FBgn0029082, Mapmodulin, Daxx, ec, snRNA:U5:63BC, pnt, lncRNA:CR44868, lncRNA:CR46249, Rtnl1, THADA, CG43736, FER,
mir-14, tna, lola, Nt5c, eIF4EHP, Amun, asRNA:CR44982, CG6685, Iswi, Myd88, Acf, Rrp45, asp, Cpes, Gnpat, chinmo, CCT2, CG3817, Cph, Gclc, Ns3, CG31809, CCT1, Pif1A, POLDIP2,
lncRNA:CR45922, PTP-ER, CG1575, CR44003, Srp54k, Sec24CD, PEK, CG5004, lncRNA:CR43626, mRpL55, mRpS6, CG7544, Mer, tRNA:Gly-GCC-1-5, Taf4, PDZ-GEF, Dlic, CG15628, tal-1A, mRpS26, ph-p, Tina-1, Irk1, lncRNA:CR46322, CG14561,
CG13603, Rhau, blow, Rx, snoRNA:Psi28S-3327a, RanBPM, mRpL3, KP78b, Ugt36D1, CG14104, gdl, CSN4, Dpm3, EMC7, Upf2, Sema1b, mir-986, CG17292, CG17764, alien, Sar1, MED10, Sirup, Nelf-E, step,
Mbs, CG12206, abd-A, CG9775, lncRNA:CR44514, lncRNA:CR43837, CG18766, rdgB, ND-PDSW, Prosbeta5, Hsp83, RpS14a, DUBAI, CG13101, Ankle2, disco, Rbcn-3B, Hex-A, pds5, Rok, Creld, cdi, CG15536, UQCR-C1, lva,
Rab23, Usp47, Pglym78, bys, CG3036, CG10211, GILT1, CG13151, nyo, E(Pc), RpL37A, fliI, vn, NdufV3, foxo, Tsf2, NaPi-III, snoRNA:Or-aca2, lncRNA:CR44831, l(2)gd1, CG6330, Pax, ATPsynD, CG11151, dnc,
mir-4985, ssp2, hry, RhoGAP68F, lig, galla-1, snoRNA:Or-CD8, Cpr, Df31, dome, CG3942, B4, twz, CG15601, RhoL, Psc, RhoGAPp190, mei-9, CG42588, ND-B14.5A, Cad87A, Su(dx), siz, CG2924, Cfp1,
Alp12, dgo, Glys, CG15404, CG33635, CG5986, lncRNA:CR42719, MrgBP, FBgn0026370, lncRNA:CR44066, CG2162, eIF2alpha, CNBP, vari, nemy, CG8788, CG13784, Pym, XRCC1, l(1)10Bb, Cont, Pgant2, awd, EMC2A, CG12708,
cad, nop5, sgg, RpL41, msi, Jasper, Pmm2, trc, snoRNA:Psi28S-2648, Echs1, Lsd-2, Atat, CG12084, C1GalTA, mam, CG4658, Ubc4, CG4733, Tom7, z, Mnt, tkv, Ing3, CG6959, jp,
Cp190, fax, mub, asRNA:CR44850, lncRNA:CR45438, CG3902, CG15711, ens, lncRNA:CR30055, ATPsynF, mys, CG30289, lncRNA:CR44146, vri, SMC1, Fen1, Mtl, stai, boi, htk, Coop, p130CAS, vib, tRNA:Val-CAC-1-1, mRpL13,
CG6299, PNKP, RpS15Aa, Top2, alc, Sos, Gp93, coro, mir-4968, Syx18, CG34133, omd, DIP2, Nup93-2, Ufd1, mir-92a, CAP, tRNA:Gly-GCC-1-6, lin-28, lncRNA:CR46102, MFS3, Shrm, CG42512, RhoGAP71E, ImpE3,
lute, CG43116, eIF4H1, shv, Su(Tpl), Pitslre, CG14545, Psa, eas, polybromo, MYPT-75D, Pc, UBL3, asRNA:CR44169, snoRNA:Me28S-U2134b, heca, SNF4Agamma, frtz, Snoo, Atxn7, CG9752, CG31523, CG44242, fabp, PpV,
Zmynd10, CG13252, Pect, Prosalpha5, CG8003, CG42340, CG30389, snoRNA:Me28S-U2134a, Cerk, MICU3, dgt3, otk, CG6833, CG5292, ND-B8, btd, TfIIEalpha, CG31559, lncRNA:CR45168, asRNA:CR45142, ArgRS-m, Strip, CG3842, Optix, snoRNA:U49:66Da,
caup, CG34377, AGO1, dmpd, capu, CG4042, tRNA:Ser-TGA-1-1, Ide, Srp68, pot, CG8642, tgo, CG9281, upd1, by, CG4768, PIG-B, Paris, mTTF, sti, tRNA:Tyr-GTA-1-8, CG3163, Gbeta76C, CG13531, CG3556,
CG11180, Miro, p38b, E5, Plod, CG5846, CR18217, Alms1a, CG9691, oc, CG5721, fz2, side-V, be, Obp83g, PRL-1, asRNA:CR31514, CG34398, CG14414, CG4968, FBgn0028993, jigr1, FBgn0001981, snoRNA:Psi18S-996, dbr,
bic, slow, lncRNA:CR45997, alpha-Est10, mthl8, CG42542, EndoGI, CG15390, Pdk1, FBgn0028974, Gyc76C, CG12783, emc, CG18428, snoRNA:Me28S-A774b, FBgn0003888, CG1265, hid, CG7798, CG9406, Fem-1, CG2926, Polr1E, Pdcd4, Ptp10D,
CG43229, CG11791, lncRNA:CR45474, YME1L, CG14441, CG15445, N, inv, Wdr62, Rab3-GAP, rump, Pif1B, Try29F, PCB, CG17127, lncRNA:CR45297, CG1640, CG30015, Oda, fz, if, FBgn0025683, E(spl)m2-BFM, tRNA:Pro-AGG-1-7, CG9801,
dah, pnut, grh, Cad74A, PolE1, mesh, asRNA:CR44368, lncRNA:CR43945, HPS4, lncRNA:CR43704, CG5273, lncRNA:CR44994, CG17841, Src64B, CG11523, Naa30A, kay, lncRNA:CR45187, CG34193, Jon65Ai, mldr, ball, cu, Hsp67Ba, larp,
Sema5c, Mat1, Nt5a, CG6951, His3.3B, CG15914, eIF3j, GM130, MED31, Spt6, Bacc, Sb, Xbp1, tRNA:iMet-CAT-2-1, RpL13A, asRNA:CR45185, CG42353, CG8230, CG17544, Nxf3, tty, CG9331, wnd, Fer1HCH, CG3085,
CG7156, CG5112, Spn88Ea, mRpL1, tRNA:Thr-AGT-1-4, Tasp1, roh, lncRNA:CR45805, CG31793, Pten, lncRNA:CR32660, Nuak, Vsp37A, CG34409, srp, CLIP-190, Liprin-beta, CG1677, mir-34, shot, ab, asRNA:CR43257, hang, rudhira, CR15345,
Atg2, Vps13, PRAS40, dachs, CkIalpha, CG11883, E(spl)m7-HLH, pzg, Sema1a, asRNA:CR43460, Lpt, bdwf, CG46311, CG34126, CG12974, CG7565, zld, red, Roc2, CG4970, Pop1, nocte, Socs16D, DppIII, Sgt1,
Dronc, Fdh, Hem, CG13921, Droj2, CCT5, lncRNA:CR46257, Ube4B, eIF4E1, Sfxn2, Vha100-2, COX8, bab2, lncRNA:CR43492, trbl, mspo, shep, slx1, ctp, Nek2, asRNA:CR46264, snoRNA:Psi18S-1295, mei-38, CG4596, BBIP1,
lncRNA:CR44733, Rap1, fw, CG9427, Shc, Ctl1, CG5555, CG16972, luna, lncRNA:CR43644, CDK2AP1, lawc, Vps36, Rh5, lncRNA:CR45640, milt, EDTP, mim, form3, asRNA:bsAS, SpdS, boca, Doa, ksh, Gycalpha99B,
Cmpk, CG10602, CG6753, raskol, Nap1, CG32425, CG11089, stmA, CG14795, CG31957, CG33331, so, CG3534, snRNA:U4:39B, PDCD-5, CG5510, cnc, AhcyL1, Ank2, Calr, asRNA:CR44866, Nelf-A, koi, CG32452, par-1,
CG7906, Vha16-1, Nnf1a, RpS17, CG5823, lncRNA:CR44032, Men-b, CG3918, asRNA:CR43470, NaCP60E, CG10089, CG12948, Rtf1, PAN2, GAPcenA, mtTFB2, apt, PheRS-m, CG9853, CG32486, lncRNA:CR46006, Ptp61F, eEF1alpha1, sky, UQCR-Q,
CG9628, hiw, CG9932, CG2991, DnaJ-H, RpS30, Dg, snoRNA:Psi28S-1232, dod, lncRNA:CR43686, egr, dmt, CG10005, gish, tRNA:Trp-CCA-2-4, CG4440, CG11882, Pka-C1, Not1, miple2, Pask, Cbs, Tlk, HSPC300, Nup43,
senju, mei-P26, dup, muc, Pde11, pio, Arms, Patr-1, CG3309, CG9849, ND-15, egh, nero, Ras64B, CG6937, jing, corto, Ggamma1, CG31140, Uhg4, snoRNA:SC35-b, Cyt-b5, tRNA:Gly-GCC-1-4, alpha-Man-Ia, CG14210,
scra, CG9171, CG9030, jbug, CG33332, asRNA:CR43243, CG31637, AP-2sigma, CG1738, vih, CG8281, Unr, fwd, CG16888, caps, eIF3d1, COX7AL2, Ercc1, CG15822, roq, CG7943, CG9896, COX7C, ush, mwh,
asRNA:CR44293, Snp, muskelin, Acbp1, Gtpx, lilli, Alr, Bet3, ras, CG10433, VhaM9.7-b, Fim, Prosalpha3, CG31121, CG1671, E(spl)m3-HLH, grnd, wmd, CG12010, MED22, zfh2, Vps29, Kap-alpha1, Tie, Top1,
Glut4EF, CG10055, qless, CG8679, CG2765, lncRNA:CR44727, CG10555, HnRNP-K, Rab8, CG12065, CG17672, D2hgdh, lncRNA:CR45755, kune, Fili, CPT2, Dad, Set2, glob1, Tsp42Ed, galectin, COX5B, Hrb98DE, atos, betaTub56D,
lncRNA:CR44677, Gen, pigeon, PolA1, Wnt4, peb, CG13698, Con, Nemp, FBgn0035987, out, Sox21b, Nup205, Oatp58Dc, CG6891, MEP-1, asRNA:CR44431, Agpat4, CG15514, CG32533, Mco4, Mpcp2, Miga, CG6724, Lsm12a,
Naa80, CG17562, Atpalpha, mip130, mRpS16, Svil, pdgy, Map205, tRNA:Tyr-GTA-1-7, AnxB11, uzip, Cpr49Ah, shu, phtf, RpS5b, shtd, CG42637, sea, eIF3h, KP78a, Arpc4, CG11961, Rim2, Bicra, mRpL52,
MED19, CG11030, pbl, CG6966, CG13551, CG10026, lncRNA:CR45165, CG9166, dac, Sulf1, Rpi, Sce, FBgn0260441, Dll, Rho1, yata, PAN3, dlg1, Hnf4, CG14200, His4r, CG8191, gammaTub37C, snoRNA:229, pico,
CG4022, nej, dve, ck, Usp32, Meics, Gapvd1, mfrn, Atf3, tweek, Diap1, Idh3b, CG9988, Cyp1, CG11362, Osbp, CG12219, GstT4, RecQ5, uif, Rab27, CG4360, pll, CG9626, Pgi,
CG33169, CG4496, CG11069, CG8399, cysu, CG13875, CG4615, mRpS14, CG10657, FAM21, wts, CG34355, MED4, Wnt5, egl, Rop, Tpr2, Dph4, CG9018, CG14050, AGBE, Cnx99A, CG8892, RpL36A, CG14502,
Mms19, lncRNA:CR45433, Notum, mei-S332, dikar, CG8319, CG12099, CG12523, Raf, RpLP2, vvl, Sfxn1-3, Sply, CG9300, bi, CG18547, CG13373, CG12096, ssp3, Poxn, CG4586, jet, msl-2, sli, cg,
CG12093, Dyrk2, dos, bocks, Vha55, Cyp4e2, ago, tmod, Prosap, chn, Gdi, Lk6, FBgn0266526, tRNA:Lys-CTT-1-5, Ndfip, scyl, spi, Apc, CG17652, Vm32E, Elp1, Fib, numb, mth, CG10646,
snoRNA:Psi28S-2444, CG5569, CG8726, drl, bip1, CG4949, CG42268, Psf3, Clic, CR33222, CG12301, qsm, Atet, sano, CG10283, epsilonCOP, caly, Vrp1, LanB1, CG7506, CG7227, CG3961, mRpS21, CG34033, Zip89B,
COX5A, DnaJ-1, mir-4957, asRNA:CR43481, spdi, CG17271, aux, Mppe, lncRNA:CR46085, Sirt1, Cip4, Lar, crp, CG3744, CG7694, CG11714, ItgaPS5, CG8135, sbb, CG33679, Wee1, lncRNA:CR44985, CG15073, Gmer, oys,
puc, jumu, RapGAP1, Usp1, CG42258, GlcAT-S, Mcm10, tea, CG5214, 14-3-3zeta, FLASH, Atx2, mTerf5, ND-SGDH, Synj, CG2225, CheB42c, Gbeta13F, CG1648, disco-r, Nrt, CG11444, sima, CG33170, CG7231,
Dhx15, RpL14, spirit, CG5445, RpL4, Secp43, RpS14b, fus, tRNA:Ser-AGA-2-4, CG10898, Epg5, LeuRS-m, mab-21, Alh, Sf3a2, Tsp42Ee, Ugt302C1, strat, Naa15-16, CG13096, osi, dia, lncRNA:CR45360, a, lncRNA:CR44895,
RpL17, RpL27, Vav, lncRNA:CR46229, unc, Drat, P5cr-2, SREBP, Drak, Kdm4B, stx, CG34290, l(3)neo38, ckn, Cpsf160, robo1, CG4497, Nup93-1, CG14830, lncRNA:CR44604, Clp, eIF2Bdelta, CG6051, Zip99C, ATP6AP2,
Prx4, Trmt6, nudC, csw, Blimp-1, eRF3, Ubi-p63E, ftz-f1, mRpL22, Ih, pk, tHMG1, sni, Ir48c, 14-3-3epsilon, CG13654, Tm1, CG43051, CG15386
